Transcription factor: ZBTB2 (zinc finger and BTB domain containing 2)
Species: Homo sapiens
Database: ChEA3 tissue library, fibroblast
Content: genes co-expressed with the factor in samples of this tissue

Co-expressed genes (300):
BAZ1B, IFRD2, CCDC91, RP11-438E8.2, RGPD3, RPS20P1, CKAP2, RP1-152L7.8, ATP5MGP2, HMGB1P10, LTBR, AKAP10, SOAT1, HARS1, TCEANC2, UBE2D3P1, RP1-96H9.5, RP11-310H4.6, DIS3L2, NCAPH2, PRPF38AP2, PPIAP20, CCPG1, SNW1, DNAJC2,
RP11-649E7.8, NSUN6, CNOT4, FJX1, ANAPC11, POM121, RSL24D1P8, RP11-848P1.7, PLD6, PGP, CTSD, DARS1, AL592183.1, MRS2, TSPAN14, ALKBH4, HAUS7, FAM120C, OSTCP5, RP11-227H15.7, UQCRBP1, U2SURP, THAP12, RP11-927P21.8, AC005517.3,
SPDYE1, FAXDC2, GUSBP5, MRPL21, LSMEM2, R3HDML, AC243587.1, HMGN2P5, RPL12P15, MICOS10P3, RP11-481H12.1, TRAPPC8, MICOS10, MAPDA, AL355480.4, CLEC4G, RP11-168J18.6, SBDSP1, PDLIM5, TUBB, PTMAP2, KAT7, KIAA0408, PNN, ACSM5,
CDCA7, RPL21P122, GTF2H2C, RP11-368M16.3, TMSB4XP6, PSMD12, NRG3, RPL39P3, AC073264.10, ATP6V1B2, ETNPPL, AIFM2, ZBTB18, AC091304.1, CTD-2031P19.4, RPL41P5, RP11-34P1.2, PTPN4, MRTO4, RP11-603J24.9, AIDA, BMAL2, TPRX1, MAEL, RNPS1,
MTCL3, ATF7IP, PLEKHA8P1, RAD54B, TJP2, ZCCHC17, MATR3, RRN3, DUSP8, MIXL1, RP11-357G3.2, NT5C1B, ZFAND4, RP11-624D20.1, TTBK1, RP11-267J23.4, KIDINS220, DDX6, CLTC, PDSS1, RP11-709A23.2, PRKCI, TXNP5, BCL2L1, KIF5C,
MARCHF7, MYT1L, TAFA2, NPM1P35, ROBO4, TRMT10A, USP10, NADK2, ITGAD, NFXL1, LMBRD2, KRTAP5-2, UBE2Q2P2, NUP160, SUSD4, DHX33, DUSP26, SCAMP5, TMEM108, NRSN1, DLX1, MFN2, UBC, CNDP2, NCAM2,
DHX9, NAA38, CDCA8, RP4-612B18.1, PFDN5, TMEM201, CEP85L, SGO1, DCLK1, AC008759.1, UBQLN1, CAPRIN1, DLX2, LATS1, DYNC1LI2, CALM1, ZFAT, CSRNP3, MRLN, BIRC6, PEG10, PRR5-ARHGAP8, AC073657.1, AC012078.2, AGGF1,
XPR1, IFI27L1, CLASP2, UBR5, SNAP25, EIF4G2, AEN, DDX24, HMGN2P10, SLC19A3, POU2AF3, ZNF510, GTF3C3, CRY2, RABEP1, GRM5, CAMSAP2, HERC1, RARB, HNRNPC, GPRIN3, AGPS, CAB39, SOCS4, HSPA8,
PTPN2, CTD-2010I16.1, RPL12P42, SLC39A6, NUP98, CCL15, SACS, ZNF609, BNIP3P37, AC133965.1, SHCBP1, CTNNB1, SFPQ, SLC23A2, AKAP11, SLMAP, BLTP3B, RLF, PIK3R1, PTPRCAP, APAF1, KATNA1, ADGRB3, LRRC7, PHLPP2,
AC005822.1, PPM1L, DGCR6L, ASCC3, LRP12, NUDT11, CDK17, CRY1, SCAF8, XYLB, AZIN1, AC079150.2, PPFIA2, DDIAS, MASTL, APC, BRSK1, RP11-130L8.3, LMTK2, AGFG1, MIER3, GPR21, SNAP91, CYFIP2, MICU3,
KIF5B, IGF1, ZC3HAV1, SLC43A2, DICER1, PCSK1N, MAP3K10, TSPYL4, C2orf80, RP11-88H1.1, APBB1, RLIM, EIF4H, RPL38, LPAR6, DTX3, HNRNPK, PRPF38B, SPTBN1, CAMK4, HLF, RANBP2, GSR, GTPBP1, RIMBP2,
MAPK1, LIN7A, KIF1B, DEK, AP1G1, UBE3C, OR6K1P, RP11-43D4.2, USP9YP4, TXNP2, FAT3, CHST11, TRIM2, SMAP1, RP11-741G21.1, APOBEC4, CLCN4, DNM3, ARK2N, FOXK1, AREL1, LRP1B, R3HDM2P1, FASTKD2, POLR1E
